Organism: Homo sapiens
Source: miEAA, NPInter precursor

microRNAs (2):
- hsa-mir-196a-2
- hsa-mir-411

microRNA set: AKAP9
